GO term: protein transport along microtubule to cell tip
Species: Candida parapsilosis CDC317
Database: Gene Ontology annotations
Description: The movement of a protein along a microtubule to the cell-tip, mediated by motor proteins.
Identifier: GO:0099117
Parent terms: is a protein transport along microtubule; is a protein localization to cell tip
Aspect: biological process
Evidence codes: IEA electronic annotation

Genes annotated directly (1):
- KIP2 (Kip2p): acts upstream of or within, IEA
